Transcription factor: ZNF709 (zinc finger protein 709)
Species: Homo sapiens
Database: ChEA3 tissue library, osteoblast
Content: genes co-expressed with the factor in samples of this tissue

Co-expressed genes (300):
TNPO1P1, CFL1P3, RP11-680L20.1, GPR22, POMK, RPL36AP48, BLID, KLHL11, RP11-631M6.3, RP11-176H8.1, CTC-527H23.1, RP11-81B10.2, RP11-124L9.1, SNRPGP18, HLA-Z, RP11-410C4.2, ELOBP4, RP4-777G9.1, HSBP1P1, RTL1, RAB37, GPR137C, RP11-193I22.2, TAS2R9, H4C4,
CTD-2008O4.1, AC005086.3, RP1-102G20.4, ILF2P1, CTB-159G17.4, RP11-277I20.2, ZNF460, RP11-3K24.3, LINGO3, STON2, RP11-272L13.4, ZNF451, AC004945.1, SLC25A47P1, RP4-728D4.3, PLCG2, TBCAP2, KCNJ13, KRT18P31, SMG1P3, RP11-666A8.11, RIMBP3C, ZNF442, NFU1P2, CHCHD4P5,
RPS16P5, TRAPPC2P2, H4C5, PCDHGB8P, AC007327.6, HLA-DPB2, H4C2, RALGAPA1P1, MARK2P8, ERVFRD-1, H2AC21, SMG1P1, H2AC20, ZNF805, RP11-21M7.2, MTRNR2L10, AC000367.1, RP11-8L18.3, RP13-461N9.2, H1-5, AC016549.1, RBM15, RPS3AP42, AP000857.2, MAPK9,
RPL18P10, LARP4P, SEPTIN7P6, PRR13P1, OR3D1P, RPS26P5, RP11-170N16.2, AC083875.2, RP5-916O11.3, H1-4, SLC1A6, VNN3P, AC004076.9, RP11-320P11.1, DAOA, TMEM14EP, OMG, RP11-201O14.1, RP11-162A12.3, TRAJ5, FAM204CP, H2AC15, RP11-5N19.3, H2AC7, H4C6,
ANKRD30BL, AC074375.1, RP11-272L13.2, APOBEC4, TIGD1, RPL17P17, TAS2R30, AL358113.1, EIF4E2P1, POU5F2, GDAP2, H2AC4, ZNF484, PCNAP1, RP1-34B20.21, RP3-453I5.2, ZNF415P1, RP11-484L7.2, RP1-27C22.1, H2BC3, OFD1P17, YBX1P3, AC093084.1, H4C16, RP11-768G7.1,
DELEC1, RP11-393I2.2, AC019070.1, ZNF552, RP11-420K10.1, RP11-384L8.2, RP11-674I16.1, RP11-420B22.2, DIP2C-AS1, RP11-307N16.6, PHB1P2, LHFPL5, CACUL1, MS4A6A, RP11-673D15.7, MTCO1P19, RP11-9J18.1, SUMO2P14, BMS1P22, UHRF2P1, AMFR, SNX2P2, EIF1AD, BMS1P7, SMIM5,
AC007790.4, COX6CP15, RP11-613M10.8, KDM5A, H2BC13, IPO8P1, KATNBL1P2, PSAPL1, OR52D1, RSU1P3, TRIM17, CTB-20D2.1, DDX18P5, OR7E13P, RP11-144O23.22, HMGB1P23, ATL3, USP17L4, BIRC6, CTD-2381F24.1, CEP295NL, H4C3, RP11-453N18.1, RP11-322D14.1, AP000769.1,
CCDC7, RP11-351O1.4, PPEF2, RP11-454F8.2, RP11-525G12.1, KIAA0825, H2BC10, KRT18P60, ZNF490, RP11-430H12.2, RPL3P6, IGHV2-5, KCND2, CTD-2339M3.1, MTRNR2L1, RP11-19G24.2, GCSAML, AC096921.2, AP3B2, RP11-532F6.2, RP11-43D4.2, TTC34, KRT18P12, RP11-10L12.2, IGKV1-5,
RPS20P20, ZNF792, EML2, RPL21P23, H2AC17, FAM133CP, MTRNR2L8, ANAPC10P1, HNRNPA1P68, H2AC12, RNF169, POU5F1P5, SLCO4C1, RP11-1J11.1, AIMP1P1, MTND4P32, PM20D1, SHOC1, RP11-795J1.2, AC092881.1, AP004290.1, TAS2R8, GS1-115G20.2, RP11-1264N5.1, NIP7P3,
PNPT1P1, H2BC4, RP11-17G11.1, RP11-467I20.4, KLHL8, PCDHGB9P, ZNF557, IL7, ANKRD36C, ZBED6, INSIG1, RP11-317B17.4, SPATA31G1, NDUFB4P1, RP11-486G15.1, DNAJC19P8, RPL26P9, CATSPERT, SENP5, H2BC15, CIAO2AP1, MTRNR2L13, RPL9P16, RPS20P15, RGPD8,
AC003989.4, PRDX2P3, RPS4XP5, MTRNR2L12, ZNF124, RP11-505P4.5, RP11-98J23.1, B3GAT1, SUMO2P8, FMO3, GPR18, RP11-17E4.1, GNG10P1, PSMD10P1, SMG1P4, HSP90AB4P, RP11-673D15.8, KRT8P46, EVI2A, ZNF717, RP11-288K12.1, RP11-2J18.1, RP11-475D10.5, RP1-261D10.1, DUTP7,
OR12D3, B3GALNT1P1, H2AC14, CSNK1A1, RP11-180I4.1, TAS2R13, CSPG4P11, GGNBP1, SRMP2, HSPD1P11, RP11-687F6.4, AP004289.2, RP11-592P9.3, HAPSTR1, RP11-506H20.2, RP11-174F8.1, RP11-329J18.4, AC069063.2, C19orf67, APLF, PLLP, RELL1, TNRC6B, RP11-108A14.2, NEK10
